Organism: Candida dubliniensis CD36
Source: Gene Ontology annotations
Aspect: biological process
Evidence codes: IEA electronic annotation

Genes annotated directly (1):
- SUV3 (ATP-dependent RNA helicase): acts upstream of or within, IEA

Further genes annotated to more specific terms (1):
- CD36_40920 (tRNA adenylyltransferase)

GO term: mitochondrial RNA 3'-end processing
Any process involved in forming the mature 3' end of an RNA molecule transcribed from a mitochondrial genome; occurs in the mitochondrion.
Identifier: GO:0000965
Parent terms: is a mitochondrial RNA processing; is a RNA 3'-end processing
Child terms with annotated genes: mitochondrial tRNA 3'-end processing (1)
